ZNF845 (zinc finger protein 845)
Homo sapiens, ChEA3 tissue library, upper GI

Content: genes co-expressed with the factor in samples of this tissue

Co-expressed genes (300):
AC016582.2, NDUFV2P1, FAM91A1, RP11-104G3.2, AC068279.3, NBEAP3, LRRC37A15P, PCBP2, KRT8P46, ULK4P2, RP11-27I1.4, RP11-1280N14.3, HNRNPA1P7, CTB-75G16.1, CSPG4P11, RP11-346J10.2, AC093724.2, CSPG4P13, POLDIP2, RP11-23J9.7, RP11-119D9.4, ST3GAL1P1, HCG4P7, TRIM17, IFNWP19,
GAPDHS, RP11-50E11.2, GS1-259H13.13, FAM91A3P, ANKRD18CP, YTHDF3, ACTG1P10, KRT18P7, XX-FW81066F1.2, BMS1P7, RP11-274B21.2, ZBTB32, TUBA3D, RIOX1, DUXAP8, RP13-210D15.9, C1QTNF3-AMACR, CD101, ZBTB45P1, RP11-55J15.2, CPSF1P1, AC004381.8, SPDYE18, CDRT15P1, PDXDC1,
SERTM2, NLRP3P1, SPTLC1P1, RP11-403I13.4, PKD1L3, OR2C3, RNF2P1, RP11-343C2.9, HCG27, RP11-495P10.10, IGHE, CTC-250P20.2, RP11-100G15.12, RP11-73B2.6, RSU1P3, AC010547.9, CYP19A1, RP11-403F21.4, RP11-262H14.11, FAM25BP, ASS1P1, BMS1P3, MYBPC1, CTD-2547E10.6, RP11-723O4.3,
XXBAC-BPG181B23.6, TTN, HPD, RPL23AP1, TSSK1B, RP11-303G3.6, FAM25G, MAL2, NEURL4, TRGV2, RP11-346M5.1, CDRT15, FGL1, EIF4BP2, CYP27B1, NBPF7P, AC092835.2, RP11-404P21.9, TP53TG3D, RP11-274B21.13, RP5-1065J22.4, PRSS51, TSSK2, KRT18P60, PDPK2P,
RBBP4P2, DDIT4L, ANKRD20A17P, UBE2L4, SAA2-SAA4, AC027682.1, ARHGEF25, ORM1, SIGLEC22P, NUP210P3, RP11-236F9.2, PCBP2P1, XXBAC-BPG32J3.20, RP11-885B4.2, HCG22, AF011889.5, TUBA3E, OR5BK1P, MYH7, LDHAL6B, RP11-84A14.6, AL450992.6, KRT18P34, MED28P7, RP11-392E22.5,
GPR79P, MALL, SAA4, RP11-69H7.2, AC010642.2, AC012501.3, AGAP13P, RP11-403P17.5, RP11-690I21.3, CH17-478G19.2, RP11-369J21.13, AC096579.13, RP11-403I13.9, PGBD4P3, ADAM21, RP11-98J23.2, PDZK1P1, OR8T1P, ACOT6, AP005242.1, VWFP1, CLDN34, RP11-141C7.5, SMURF2P1, RP5-1173I20.1,
PPP1R2P1, CTD-2285G11.1, AQP2, AC007272.3, TMSB4XP6, RP3-511B24.5, IFITM4P, UBE2L2, RP11-192N10.2, IGKJ2, CYP4A26P, C5orf67, RP11-1036E20.7, CYP4F25P, KRTAP5-2, MT1DP, WHR1B, BP-2171C21.2, RP11-23J9.6, CATSPERZ, SNX18P26, RP11-1221G12.2, HHATL, AC018804.6, RBMY2BP,
TRBV27, RNY4P13, DEFB109B, RP11-58C22.1, DPPA2P4, BMS1P21, AP002884.2, RP11-15B24.3, TPBGL, AC003958.1, KRT41P, IGKJ1, TRGV3, LDC1P, GCSHP3, AC131097.4, OR6E1P, HMGN2P27, NBPF5P, ANTXRLP1, RP11-551L14.8, SYT14P1, CALML3, SIGLEC6, AC114737.3,
RBMY2CP, RBMY2DP, TRGV1, CTD-2575K13.6, RP11-702H23.2, RP11-645C24.4, FAM90A12, FDPSP7, RP11-193F5.4, ANTXRL, CPO, OR1H1P, FMO2, PARP4P3, RP11-96A1.4, CLCA3P, MRPS6P2, CACNA1S, RAB40AL, REG3G, RP11-848G14.2, OR52V1P, GRIFIN, OR7E28P, IGHGP,
AC007389.1, RP11-119F19.4, HSD3BP5, RP11-157L3.6, KCNK4, HMGN2P38, GOLGA8M, CDIPTOSP, HSFY2, OOSP1, IMPA1P1, ENPP7P2, IGKJ4, RP3-465N24.5, SFTA3, CTD-2313N18.7, RP11-231I13.2, ZP3RP, ZNF705EP, OR5BT1P, SPDYE2B, NRN1L, BEND3P3, LA16C-60H5.7, SLC38A3,
AC073464.7, CSAG3, UMOD, AC144568.4, SKOR1, FRG2KP, RP11-402G3.5, RP11-618P13.1, KRT8P47, MYOT, TRGV4, ZBTB45P2, RP11-65N13.6, KRT37, BPIFB9P, RP11-382B18.5, AC243587.1, HMGN2P5, AC055876.1, RP11-132M7.2, UHRF2P1, PRR13P1, NUS1P2, DPYS, OR5BA1P,
IL9RP3, BLID, OR6F1, UBE2Q2P11, RPL29P23, TRGV5, RP11-402G3.3, CYP2G1P, PFN1P10, AKR1C8, MAGEB17, RP11-508N22.9, UOX, RP1-172N19.1, RP11-506K19.1, RP11-119J18.1, FAM187B2P, RP11-12A20.11, CASP8AP2, DRC11L, RP13-228J13.10, ENPP7P4, CTD-2331H12.5, FKBP4, C3orf80
